Gene list: Sickle cell anemia
Species: Homo sapiens
Database: Enrichr library Rare Diseases GeneRIF Gene Lists
Set type: genes associated with a disease
Resource: https://www.ncbi.nlm.nih.gov/gene/about-generif

Genes (105):
- ACE (angiotensin I converting enzyme)
- ACKR1 (atypical chemokine receptor 1 (Duffy blood group))
- ADAMTS13 (ADAM metallopeptidase with thrombospondin type 1 motif 13)
- ADORA2A (adenosine A2a receptor)
- ADORA2B (adenosine A2b receptor)
- ADRB2 (adrenoceptor beta 2)
- ANXA2 (annexin A2)
- APOB (apolipoprotein B)
- APOE (apolipoprotein E)
- APOL1 (apolipoprotein L1)
- BCAM (basal cell adhesion molecule (Lutheran blood group))
- BCL11A (BCL11 transcription factor A)
- BMP4 (bone morphogenetic protein 4)
- BMP6 (bone morphogenetic protein 6)
- CCL2 (C-C motif chemokine ligand 2)
- CCL5 (C-C motif chemokine ligand 5)
- CCR5 (C-C motif chemokine receptor 5)
- CD36 (CD36 molecule (CD36 blood group))
- CRP (C-reactive protein)
- CST3 (cystatin C)
- CXCL12 (C-X-C motif chemokine ligand 12)
- CYP2C19 (cytochrome P450 family 2 subfamily C member 19)
- CYP2D6 (cytochrome P450 family 2 subfamily D member 6 (gene/pseudogene))
- EDN1 (endothelin 1)
- EDNRB (endothelin receptor type B)
- EPO (erythropoietin)
- F13A1 (coagulation factor XIII A chain)
- F2 (coagulation factor II, thrombin)
- F3 (coagulation factor III, tissue factor)
- F5 (coagulation factor V)
- FGA (fibrinogen alpha chain)
- FGB (fibrinogen beta chain)
- FGF23 (fibroblast growth factor 23)
- FLT1 (fms related receptor tyrosine kinase 1)
- G6PD (glucose-6-phosphate dehydrogenase)
- GP1BA (glycoprotein Ib platelet subunit alpha)
- GSTM1 (glutathione S-transferase mu 1)
- GSTP1 (glutathione S-transferase pi 1)
- GSTT1 (glutathione S-transferase theta 1)
- HAMP (hepcidin antimicrobial peptide)
- HBA1 (hemoglobin subunit alpha 1)
- HBA2 (hemoglobin subunit alpha 2)
- HBB (hemoglobin subunit beta)
- HBE1 (hemoglobin subunit epsilon 1)
- HBG1 (hemoglobin subunit gamma 1)
- HBG2 (hemoglobin subunit gamma 2)
- HBS1L (HBS1 like translational GTPase)
- HFE (homeostatic iron regulator)
- HIF1A (hypoxia inducible factor 1 subunit alpha)
- HLA-DQB1 (major histocompatibility complex, class II, DQ beta 1)
- HLA-DRB1 (major histocompatibility complex, class II, DR beta 1)
- HLA-E (major histocompatibility complex, class I, E)
- HLA-G (major histocompatibility complex, class I, G)
- HMOX1 (heme oxygenase 1)
- HP (haptoglobin)
- ICAM1 (intercellular adhesion molecule 1)
- ICAM4 (intercellular adhesion molecule 4 (Landsteiner-Wiener blood group))
- IFNG (interferon gamma)
- IGF1R (insulin like growth factor 1 receptor)
- IL10 (interleukin 10)
- IL18 (interleukin 18)
- IL1B (interleukin 1 beta)
- IL4R (interleukin 4 receptor)
- IL6 (interleukin 6)
- ITGA2 (integrin subunit alpha 2)
- ITGA2B (integrin subunit alpha 2b)
- ITGA4 (integrin subunit alpha 4)
- ITGAV (integrin subunit alpha V)
- ITGB1 (integrin subunit beta 1)
- ITGB3 (integrin subunit beta 3)
- KCNN4 (potassium calcium-activated channel subfamily N member 4)
- KL (klotho)
- KLF1 (KLF transcription factor 1)
- MBL2 (mannose binding lectin 2)
- MIF (macrophage migration inhibitory factor)
- MIR301A (microRNA 301a)
- MPO (myeloperoxidase)
- MTHFR (methylenetetrahydrofolate reductase)
- MYB (MYB proto-oncogene, transcription factor)
- MYH9 (myosin heavy chain 9)
- NFKB1 (nuclear factor kappa B subunit 1)
- NOS2 (nitric oxide synthase 2)
- NOS3 (nitric oxide synthase 3)
- PGF (placental growth factor)
- RHCE (Rh blood group CcEe antigens)
- SAR1A (secretion associated Ras related GTPase 1A)
- SELE (selectin E)
- SELL (selectin L)
- SELP (selectin P)
- SERPINE1 (serpin family E member 1)
- SLC12A4 (solute carrier family 12 member 4)
- SLC40A1 (solute carrier family 40 member 1)
- SLC4A1 (solute carrier family 4 member 1 (Diego blood group))
- SMAD3 (SMAD family member 3)
- TFRC (transferrin receptor)
- TGFBR3 (transforming growth factor beta receptor 3)
- THBS1 (thrombospondin 1)
- TNF (tumor necrosis factor)
- TNFRSF1A (TNF receptor superfamily member 1A)
- TRIM21 (tripartite motif containing 21)
- UGT1A1 (UDP glucuronosyltransferase family 1 member A1)
- UGT2B7 (UDP glucuronosyltransferase family 2 member B7)
- VCAM1 (vascular cell adhesion molecule 1)
- VEGFA (vascular endothelial growth factor A)
- ZBTB7A (zinc finger and BTB domain containing 7A)
